# Csgalnact2

Organism: Mus musculus
Source: miEAA, miRTarBase mature

microRNAs (5):
mmu-miR-335-3p, mmu-miR-338-5p, mmu-miR-340-5p, mmu-miR-374b-5p, mmu-miR-590-3p
